Organism: Homo sapiens
Source: Alliance of Genome Resources disease annotations
Evidence codes: IAGP association of genotype and phenotype; IEA electronic annotation

Associated genes (8):
- AEBP2 (AE binding protein 2): implicated via orthology, IEA based on Aebp2 (Mmu)
- EDN3 (endothelin 3): implicated, IAGP PMID:8630502
- EDNRB (endothelin receptor type B): implicated, IAGP PMID:8634719
- KITLG (KIT ligand): implicated, IAGP
- MITF (melanocyte inducing transcription factor): implicated, IAGP PMID:8589691
- PAX3 (paired box 3): implicated, IAGP PMID:12949970; IAGP PMID:8589691
- SNAI2 (snail family transcriptional repressor 2): implicated via orthology, IEA based on Snai2 (Mmu)
- SOX10 (SRY-box transcription factor 10): implicated via orthology, IEA based on sox10 (Dre)

Further genes annotated to more specific terms (2):
MPZ, SMOC1

Disease: Waardenburg syndrome
A syndrome characterized by varying degrees of deafness, minor defects in structures arising from the neural crest and pigmentation anomalies of the hair, the skin and/or the iris of both eyes.
Identifier: DOID:9258
Synonyms: Klein's syndrome; Klein Syndrome; van der Hoeve Halbertsona Waardenburg syndrome; Waardenburg's syndrome; White Forelock (Poliosis) Syndrome with Multiple Congenital Malformations
Parent terms: is a autosomal dominant disease; is a syndrome; is a Multiple Abnormalities
Child terms with annotated genes: ABCD syndrome (1); microphthalmia with limb anomalies (1); PCWH syndrome (2); Waardenburg syndrome type 1 (2); Waardenburg syndrome type 3 (1); Waardenburg Syndrome Type 2 (2); Waardenburg Syndrome Type 4 (3)
